BIOCARTA_EFP_PATHWAY
Homo sapiens, MSigDB 2026.2.Hs, BioCarta pathways

Estrogen-responsive protein Efp controls cell cycle and breast tumors growth

Members (16):
CCNB1, CCNB2, CDK1, CDK2, CDK3, CDK4, CDK5, CDK6, CDK7, CDK8, ESR1, SFN, SMURF1, SMURF2, TP53, TRIM25
